Organism: Mus musculus
Source: Alliance of Genome Resources disease annotations
Evidence codes: IEA electronic annotation

Associated genes (1):
- Rpgr (retinitis pigmentosa GTPase regulator): implicated via orthology, IEA based on RPGR (Hsa)

Disease: X-linked retinitis pigmentosa and sinorespiratory infections
A syndrome characterized by retinitis pigmentosa and recurrent respiratory infections with nasal ciliary abnormalities and hearing loss in some patients that has material basis in mutation in the RPGR gene on chromosome Xp11.4.
Identifier: DOID:0112124
Synonyms: primary ciliary dyskinesia-retinitis pigmentosa syndrome; RPSRDF; X-linked retinitis pigmentosa and sinorespiratory infections, with or without deafness
Parent terms: is a X-linked monogenic disease; is a retinitis pigmentosa; is a syndrome; is a Respiratory Tract Infections; is a Deafness
